Organism: Mus musculus
Source: TransmiR v3, ChIP-seq

Level 1: binding at a predicted promoter (13):
mmu-mir-133b, mmu-mir-7681, mmu-mir-3064, mmu-mir-6236, mmu-mir-12201, mmu-mir-5621, mmu-mir-101c, mmu-mir-206, mmu-mir-7685, mmu-let-7c-2, mmu-let-7b, mmu-mir-1934, mmu-mir-6391

Level 2: binding at a promoter supported by high-throughput data (8):
mmu-mir-7087, mmu-mir-301a, mmu-mir-26a-2, mmu-mir-7236, mmu-mir-7017, mmu-mir-546, mmu-mir-1192, mmu-mir-707

Transcription factor: Foxo3 (forkhead box O3)
